Organism: Mus musculus
Source: MSigDB 2026.2.Mm, Mammalian Phenotype Ontology

Members (81):
Il33 Msh2 Parp2 Hormad1 Morc2b Rec114 Mcmdc2 Xpa Lmna Hsf2bp Nipbl Irf1 Polb Alkbh2 Wdhd1 Parp1 Mybl1 Trip13 Figla Meiob Fen1 Poll Mcm8 Redic1 Spo11
Tmprss12 Fancb Exo1 Cul4a Smug1 Gt(ROSA)26Sor Baz1b Ercc4 Zc3hc1 Nthl1 Brca1 Kash5 E2f1 Arhgap1 Tdp1 Msh3 Tex15 Ercc8 Pms2 Brca2 Sod2 Babam2 Hdac8 Cep63 Paxip1
Prr19 Mcc Setx Cdc14b Ggn Scai Lhx8 Sirt1 Abraxas1 Spdya Hnrnpr Syce1 Xrcc5 Prdm9 Pnp Cops5 Spata22 Aptx Gadd45a Fan1 Pnkp Pml Pold3 Vcp Lig4
Vcpip1 Terb2 Runx1 M1ap Mdc1 Ube2b

Gene set: MP_IMPAIRED_DNA_REPAIR
decrease or impairment in the process of restoring DNA after damage or replication error
Exact source: MP:0014760
